Gene list: G34730YF
Species: Homo sapiens
Database: Harmonizome dataset GlyGen Glycosylated Proteins
Link: https://glygen.org/glycan/G34730YF
Set type: glycan
Association: protein-ligand (chemical) associations curated from protein association studies
Measurement: association by literature curation

Genes (25):
A2M, C1RL, C3, CACNA2D1, CD4, DSG2, F5, IGHE, IGHG1, IGHG2, IGHG3, IGHG4, IGHM, IL13RA1, JCHAIN, KLK3, LAMC1, LRG1, MET, MGAM, OSMR, PLOD2, PTBP2, TNFRSF21, TRAF3IP2
